# protein localization to microtubule

Organism: Drosophila melanogaster
Source: Gene Ontology annotations
Aspect: biological process
Evidence codes: IBA biological aspect of ancestor

A process in which a protein is transported to, or maintained at, a microtubule.

Genes annotated directly: involved in, IBA (6):
- CG15306 (uncharacterized protein)
- CG18190 (uncharacterized protein)
- CG2955 (uncharacterized protein)
- CG32371 (uncharacterized protein)
- Eb1 (Eb1)
- Mst27D (Male specific transcript 27D)

Further genes annotated to more specific terms (2):
borr, pigs

Identifier: GO:0035372
Synonyms: protein localisation to microtubule
Parent terms: is a protein localization to microtubule cytoskeleton
Child terms with annotated genes: protein localization to spindle microtubule (1); protein localization to microtubule end (1)
